MSANTD1 (Myb/SANT DNA binding domain containing 1)
Homo sapiens, ChEA3 tissue library, breast

Content: genes co-expressed with the factor in samples of this tissue

Co-expressed genes (300):
RP11-307A17.2, AP006285.1, AP006285.2, HAMP, PSMD10P2, TSSC2, FOXL2NB, NMNAT1, LMNTD1, AC016712.1, FAM221A, KIR3DX1, ACBD7, CFAP97D1, MYT1L, ATP1A4, ZNF321P, CA14, ZNF556, ZNF774, TSLIG3C, TCF23, MRPS17P1, TCEANC2, C2orf81,
KCNE1, DACT3, RILPL2, PABIR3, ZNF383, RP11-365F18.3, CTD-2568A17.1, RP4-701O16.5, SLC36A2, DHODH, PCDHGA6, RP11-111M22.2, ZNF483, RP11-586D19.1, CCDC38, RP11-58E21.1, INSL6, ZNF665, RP11-231P20.2, NOS1, DLEU1, IZUMO1, AC156455.2, NLRP12, DRAXIN,
RP11-308D16.2, C2CD3, LRRC34, RP11-551L14.4, OPRD1, ZNF835, ZNF554, SMIM31, AMDHD1, LCA5L, TAF8, ZNF791, LRMDA, MCF2L2, CTD-2192J16.17, SLC22A20P, GTF2IP7, RP1-296G17.3, SAG, CTD-3088G3.8, USHBP1, SEC14L6, CTC-281F24.3, CA5A, PLA2G4C,
SMIM8, MOBP, TMEM236, LRTOMT, RP5-1198O20.5, RHBG, NANOG, SLC7A14, HYKK, LRRC19, SLC26A8, SIGLEC8, DGKB, DDX50P1, ZNF674, LRRTM4, SLC71A3P, C2orf92, PSPN, FCAR, ZNF716, ZBTB8B, NTRK1, RP11-77H9.1, RNASE10,
CTB-134H23.3, RP11-644F5.10, MDS2, TANGO2, RP11-169L17.3, MTND4P30, AC008132.13, NPFFR1, PRKY, SCN3B, IRAK1BP1, DCDC1, RP11-820K3.3, SLC35E3, MORN4, DAPK2, TMEM266, BBS5, HAP1, RP11-809N15.3, LRRC57, FAAP24, SLC24A4, LYRM7, LINC02210,
SNX29P2, GTPBP10, UNC45B, CDHR4, IDO2, ZNF506, MORN3, EIF1AY, CYB5R5, PNLIPRP1, DNAI4, FUT1, DUX4L19, CCNB3P1, CFAP221, ZNF713, SLC4A5, CIBAR1P2, MS4A10, ASB11, CASP16P, ZNF891, NPHP1, RP11-44F14.1, PLA2G4D,
GEMIN6, ZNF667, UQCRHL, TSPAN10, SLC22A25, DPY19L2P2, GALR1, OLA1P3, CATSPER2, WDR31, RP11-209M4.1, RP11-10O17.1, SLC5A5, RP11-646I6.3, TMEM116, TIMM23B, RP11-208P4.1, RGR, RP11-74M13.4, NAP1L6P, ZNF829, AC009967.3, ZNF793, BNIP3P28, RP11-617J18.1,
GTF2IP11, CD160, PATE4, MTCO1P25, C5AR2, POTEH, ELOCP33, RP11-455G16.1, XKR4, CCDC27, RP11-15G8.1, AIRE, NIBAN3, NRXN3, CRYBB2P1, AP4S1, ZNF726, IGHVII-20-3, ZNF347, FUT2, RP11-124D2.7, FBXO48, MED9, MTO1, RPS6KA5,
UPB1, CHRNA7, LRRC74B, ST18, ST8SIA5, SLC25A34, HYAL4, ZNF345, ENPP6, HTR3B, LRRN4CL, ZFP42, TBC1D24, VSIG1, ZNF396, MYL10, FBXW10, UNC80, AC012454.4, ZFPM2, CYP17A1, HSPE1P10, CNBD2, ACSBG1, HINFP,
DUSP19, ACTG1P9, BNIP3P37, RP11-339B9.1, CRIPTO3, CHST6, RP11-570L14.1, DEPDC4, LRRC36, ART4, C16orf95, C17orf75, C20orf144, NPAP1P3, ZNF549, FRMPD1, ASB18, CES3, RP11-2I17.1, OR7D2, TAS2R4, CLNK, RP11-286N22.8, PPP5D1P, GABRR1,
CTD-2547L16.3, CRPPA, RP11-1016B18.1, MOGAT3, CNR2, CCDC125, SPN, CCL16, PRND, ZNF19, HSCB, KCNA7, CHST12, CEACAM22P, NDE1P2, FFAR4, ZNF429, BEST1, DNAH9, AC105339.1, LILRA5, TUNAR, KCNJ14, OLA1P2, MRLN,
GCNT3, RASEF, KSR2, AL354828.2, ZNF765, TMEM130, SULT1C5P, HRH4, TLCD3B, ATCAY, KCTD19, CATSPERB, CYP3A5, RNF125, AICDA, C4BPB, FAM47E, MPLKIP, CCDC150, SLC47A1, CTD-2521M24.4, ZNF570, BCL2L14, RP11-266L9.1, MYOM3
